Organism: Canis lupus familiaris
Source: Gene Ontology annotations
Aspect: molecular function
Evidence codes: IBA biological aspect of ancestor; IEA electronic annotation

Genes annotated directly (2):
- SARM1 (sterile alpha and TIR motif containing 1): enables, IEA; IBA
- SIRAL1 (SIR2 antiphage like 1): enables, IEA

GO term: NAD+ nucleosidase activity
Catalysis of the reaction: NAD+ + H2O = ADP-D-ribose + nicotinamide + H+.
Identifier: GO:0003953
Synonyms: beta-NAD(+) glycohydrolase activity; diphosphopyridine nucleosidase activity; DPNase activity; NAD glycohydrolase activity; NAD nucleosidase activity; NAD(+) glycohydrolase activity
Parent terms: is a hydrolase activity, hydrolyzing N-glycosyl compounds
